# TBX5 (T-box transcription factor 5)

Organism: Homo sapiens
Source: ChEA3 tissue library, retina
Content: genes co-expressed with the factor in samples of this tissue

Co-expressed genes (299):
TBX3 ANO4 WNT16 GPR20 SGCZ RP11-98E6.1 CD248 COL6A3 HBD RP11-100G15.10 SHISA3 PDE5A TEX29 CHRM2 HSD3BP5 FOXF1 GALNT5 ANPEP EMILIN1 HGF TRPA1 RP13-461N9.2 PCOLCE CCN4 PDGFRA
MRGPRF TEK TNFRSF11B PAMR1 BDKRB2 RP11-404P21.9 ACTG2 ATP6V0CP3 SNAI2 ZEB1 ALDH1L2 SNCAIP TRBV11-3 PTGS1 TNFRSF19 COL6A2 ADAMTS2 TRHDE FZD7 CLEC11A PRRX2 TMEM119 SEMA3A RIPOR3 GAL3ST4
COL1A2 CHCHD3P2 SEPTIN11 HAS2 H2BP1 CCDC68 CAVIN3 DDI1 RP11-248C1.3 FGF10 CTD-2210A23.1 HOXA2 HOXB5 RFX8 ANGPT1 RPL7P17 RP1-140K8.3 AC093162.3 PCDH18 ACVRL1 SMPDL3A LTBP1 RGS17 RSU1P3 RECK
BDKRB1 MAN1A1 DPP4 ZCCHC13 CASS4 CPED1 RP4-682E18.1 NALF1 CTHRC1 FOXL1 AC002542.2 SYTL2 ZNF697 TRPV2 LPAR1 MMP1 TBXAS1 RP11-776K3.1 KISS1 SLC38A4 S1PR3 RP11-626I20.1 PCDHGB3 RP11-397J20.1 LDB2
H2BP2 PTGER2 TNC WNT2 NPY5R CDY4P RP11-861L17.2 RP11-179D22.1 LOXL3 SNRPCP16 ADH1A TMEM26 FGL2 SEMA5A PLAG1 EXTL2 SLC10A7 TCF21 RP11-1110J8.1 TMEM200C ADAM33 RP1-177A13.1 IL1R1 RPL21P23 GLYATL1P2
MT1L AC006026.12 RP11-410L14.1 TOX RND3 SHROOM2P1 COL6A1 HOXA5 GRAMD4P8 RP11-21G15.1 RP11-537E18.1 PLXNC1 CCDC89 RP11-524C21.1 ENKUR LCE2C CISH PLEKHG1 AGKP1 RP13-685P2.8 S1PR2 P2RY12 CIBAR1 PURG KAT6B
RP11-503I22.2 PTCH1 NDST4 TXNP6 PTF1A ZNF469 OR52B6 MEIS1 AC005534.6 CEP41 AC000111.4 PIEZO2 PLPP3 PPIEL TSHZ3 MOB1B GLI2 COL1A1 LGR5 RP11-525G12.1 SCUBE3 RPL30P2 KITLG ATXN7L1 LRRTM3
ATG12P2 LYPD1 RAC2 POU3F1 LRRC66 PABPC1P7 GLI3 ARHGAP21 AC013474.4 EIF3EP1 PRSS42P C11orf42 DRP2 SPAG17 FGF7 C11orf16 PDCL3P5 CCNA1 ZKSCAN1 CUX2 CCDC14 RP11-501M7.1 FGF9 SLIT2 OR51B8P
RP11-213G2.5 RP3-465N24.5 FOXI3 NUP210P3 NEK3 AF186192.5 BEND3P2 ADGRL2 CAMK4 RP11-807C20.2 PCDHGA5 DOCK11 LACC1 PCNAP1 RP4-730K3.3 RP11-74K11.1 CTC-278L1.1 ADGRA1 RP11-252P18.1 TEKT2 RP11-266K4.1 ENPP7P2 RBPJ SOCS1 NES
RP11-579D7.8 RP11-449L13.2 RP11-142C4.4 PRSS45P TRIM55 DEFB108B RPSAP41 RNF175 ZNF354C NEUROG2 SMTNL1 SPATA18 MAP3K7 BRCC3P1 HIPK2 HOXB3 USP44 PTPRQ FIGNL2 GLUD1P2 PVRIG RP11-1195F20.7 PAX6 GPSM3 RP11-317B17.3
CAMK2N1 SH3PXD2A RP11-551L14.8 AC004911.2 ZC2HC1A TRIM71 RP11-488L18.6 BOLA2P3 SMAD1 RP11-367E12.4 MTMR9LP H4C6 GNRH1 CTD-2517O10.5 RBMS1P1 LPAR3 TEX26 RP11-357G3.1 JAKMIP2 FOXN4 TRIM45 FZD5 RP11-166N6.3 NWD2 DTX4
LGR6 MSH4 TAFA2 MARCKS C8orf44 RP11-68I18.2 KCNMB4 FBXO30 F10 ZNF608 TENM3 PDZK1 TMEM131L KIAA1549 SPSB4 RP11-646I19.1 BTNL2 SLC25A14P1 ANO1 TRIM24 RP11-744O11.2 MAPK10 TPTE2P1 PANX1
